C4-dicarboxylate transport (GO:0015740)
Caenorhabditis elegans, WormEnrichr library Coexpression Predicted GO Biological Process 2018

Set type: genes predicted for the term from their co-expression with genes already linked to it

Genes (149):
aat-5, abts-3, AC3.5, ace-2, act-5, acy-3, adt-2, aldo-1, alp-1, apm-1, aqp-7, asb-2, atgp-1, B0303.11, bar-1, bas-1, C04E12.4, C14H10.3, C18B2.5, cal-5, camt-1, catp-7, ceh-18, clip-1, cpna-1,
cpz-2, csq-1, ctsa-3.1, daf-12, deb-1, dhcr-24, dlk-1, dpy-31, dpyd-1, dyc-1, eff-1, egl-15, egl-19, egl-44, egl-8, F21D12.3, F35H10.10, F43B10.1, F54D1.6, faah-1, fbl-1, fkh-9, gar-3, gas-1, gcp-2.1,
got-1.2, gpd-2, gpd-3, gsnl-1, haf-4, haf-9, hif-1, hlh-11, iff-2, inx-16, ipp-5, ist-1, jph-1, K07E1.1, kcc-2, kgb-1, kin-1, kin-16, kin-2, kin-29, kin-36, let-756, lev-11, lgc-50, lin-18,
madf-9, mans-2, mca-2, mec-5, mef-2, mlc-1, mlc-2, mlt-7, mrp-1, mup-2, myo-1, ncr-1, nekl-3, nep-2, nhl-1, nhx-2, nkb-3, nlg-1, pat-12, pat-2, pat-4, pcp-1, pcp-3, pept-1, pgp-10,
plc-1, prdh-1, R07E3.1, ras-1, rfip-1, rpl-11.2, rpl-23A.1, saeg-1, sams-1, sdha-1, sem-4, slc-36.2, sma-10, sma-6, snf-11, snf-3, soc-2, sta-2, sulp-7, svh-2, tax-6, tdo-2, tni-4, tnt-4, tom-1,
tpa-1, trak-1, twk-18, twk-8, unc-15, unc-36, unc-43, unc-49, unc-82, unc-83, unc-87, unc-9, unc-96, vha-12, vha-14, vha-16, vha-20, vha-5, wah-1, Y32F6A.4, Y32F6B.1, Y70G10A.3, ZC190.4, zipt-13
